Organism: Homo sapiens
Source: Enrichr library Azimuth 2023
Set type: marker genes of a cell type
Resource: https://azimuth.hubmapconsortium.org/

Genes (9):
- ABCC9 (ATP binding cassette subfamily C member 9)
- HBA2 (hemoglobin subunit alpha 2)
- HBG1 (hemoglobin subunit gamma 1)
- CYGB (cytoglobin)
- PLA2G5 (phospholipase A2 group V)
- PDGFRB (platelet derived growth factor receptor beta)
- HBG2 (hemoglobin subunit gamma 2)
- ACTA2 (actin alpha 2, smooth muscle)
- HBA1 (hemoglobin subunit alpha 1)

Gene set: Fetal Development-L2-Heart-Smooth Muscle Cells
